Organism: Aspergillus nidulans FGSC A4
Source: Gene Ontology annotations
Aspect: cellular component
Evidence codes: IEA electronic annotation

Genes annotated directly: part of, IEA (4):
ANIA_03156 ANIA_06067 nip1 tif35

GO term: multi-eIF complex
A multifactor complex composed of multiple translation initiation factors and the initiatior tRNAiMet, which is ready to bind to the small (40S) ribosome to form the 43S preinitiation complex. In S. cerevisiae, this complex is composed of eIF1, eIF2, eIF3, and eIF5.
Identifier: GO:0043614
Synonyms: multifactor translation initiation factor (eIF) complex
Parent terms: is a ribonucleoprotein complex; part of cytoplasm
